retinoid binding
Canis lupus familiaris, Gene Ontology annotations

Binding to a retinoid, a class of isoprenoids that contain or are derived from four prenyl groups linked head-to-tail. Retinoids include retinol and retinal and structurally similar natural derivatives or synthetic compounds, but need not have vitamin A activity.

Identifier: GO:0005501
Parent terms: is a isoprenoid binding
Child terms with annotated genes: retinoic acid binding (5); retinal binding (5); retinol binding (4)
Aspect: molecular function
Evidence codes: IEA electronic annotation; ISS sequence or structural similarity

Genes annotated directly (3):
- PTGDS (prostaglandin D2 synthase): enables, IEA; ISS
- RBP4 (retinol binding protein 4): enables, IEA
- RBP7 (retinol binding protein 7): enables, IEA

Further genes annotated to more specific terms (12):
OPN3, CYP26A1, OPN4, CYP26B1, RHO, ADH4, OPN5, RBP1, RARA, RBP3, CRABP1, SERPINA5
